Organism: Danio rerio
Source: ZFIN single-gene phenotypes, by affected structure or process
Aspect: zebrafish anatomy

Genes whose perturbation gives this phenotype (1):
- tbx1 (T-box transcription factor 1): (morphology) tbx1<tm208/tm208> ZDB-PUB-080326-11

Phenotype: constrictor dorsalis
Dorsal subdivision of the putative mandibular muscle plate. Splits into the dilatator operculi and the levator arcus palatini.
Identifier: ZFA:0007050
Synonyms: constrictors dorsalis
Parent terms: is a mandibular muscle
